# E2F3 (E2F transcription factor 3)

Organism: Homo sapiens
Source: ChEA3 tissue library, retina
Content: genes co-expressed with the factor in samples of this tissue

Co-expressed genes (300):
EXO1, WDHD1, DTL, MCM10, RFC3, UBE2T, DNA2, PDCD11, PHF19, PUS7, CDC25A, CCNE2, SRPK1, DSCC1, DARS2, BAZ1A, LRR1, KIF14, CHEK1, PRIM2, SERBP1, DHFR, PRIM1, DBF4, BRCA2,
UTP11, MIS18BP1, POLQ, GTPBP4, RRM2, HMGA2, CIP2A, NBPF20, NUP153, POLE2, SLC45A3, TBC1D4, CDCA4, ASPM, RUMY1, CAD, ATAD2, HAUS6, LBR, MCM4, URB2, IPO5, TAF1B, PAICS, NOP14,
RAD18, WDR76, TAF5L, CKAP2, GMNN, RAD54L, DEK, NLN, CENPF, PARPBP, GGCT, ILF2, MASTL, HEATR1, RAD51AP1, PPAT, CHAC2, CCDC18, MRPL19, HELLS, NCAPD3, DZIP1L, INTS7, PCGF6, SGO1,
KNSTRN, BRIP1, RPL7L1, GEMIN5, PNPT1, TRIM59, CENPA, WDR43, CDC25C, USP13, IGF2BP3, VRK1, FANCG, MCM3, MTIF2, CPSF3, NCAPG, CENPO, CDC123, XPO5, NCR3LG1, NCAPH, UCK2, CACYBP, CENPP,
FBXO5, NOLC1, KIFC1, UCHL3, METAP1, NUF2, CENPH, CENPW, UTP20, PAK1IP1, RP11-567G24.1, RP11-9E13.4, KLHL17, NUP188, CENPU, RUMY4, CCT2, FANCI, RBM34, G3BP1, PUM3, F12, KNTC1, RP1-99E18.2, E2F2,
ECPAS, WDR36, RUVBL1, AGPS, TATDN2P2, QSOX2, AHCTF1, DDX21, RPSAP23, OIP5, CDK1, RP1-179N16.3, PRPF40A, NBPF15, NOP58, FANCE, GEN1, UHRF1, RP11-613M10.8, UTP15, TEX15, MKI67, SLC39A10, TRAF3, SFXN1,
RP11-429P7.1, PRKDC, TDP1, SKA3, CHD1L, ATAD3B, DLAT, MAD2L1, SNX18P7, SAAL1, PFN1P6, ABCB10, NEMP1, NUDT15, ADSS2, BUB1B, PTGFR, TFB1M, POLR3A, TTK, DLGAP5, RP11-746P2.3, CKAP2L, ZDHHC23, MCM6,
SMC4, EIF4EBP1, PLK4, RPP40, EEF1B2, EIF2S1, AC090945.1, ENAH, ATG16L2, TAF1D, CEP128, PAQR3, KIF20B, CDCA7, RIOX1, NIT2, SELENOI, TAF1A, DDIAS, SUV39H2, ABCE1, CCHCR1, POLE3, SPRTN, TRIM27,
HUS1, KIF11, CNOT9, MELK, TFAM, TOPBP1, TRAIP, DCAF4, POLE, TONSL, HDGF, HASPIN, LIN28B, NUP205, RFC4, ALDH18A1, CTPS1, KPNA2, CTB-56J15.1, NDC1, SERTAD4, RNASEH1, ECT2, NEK2, BYSL,
KCNT2, MTHFD1, RP11-365D9.1, C1orf74, GNL3, CENPK, H2AZ1, CDCA2, CHCHD4P5, OSTCP1, SF3A3, NHEJ1, CDCA8, CENPE, NPM1, RUMY3, TFDP1, POLA2, DCLRE1B, SMYD3, NEIL3, RSL24D1P3, ORC1, SMC2, DDN,
TCEA1P4, MTHFD2, HSPD1, RP1-62D2.4, MCMBP, CCDC88C, NCBP1, NUDCD1, XRCC3, RP11-261B23.2, RP11-315D16.2, MYCN, POP1, CDC6, PDSS1, DDX1, ZNF239, TMEM243, SUPT16H, FANCA, ENTR1, C5orf34, IFIT1P1, RACGAP1, RP11-119H12.4,
RP1-228P16.1, CYP27B1, FSCN1P1, ZWINT, TPP2, AP000580.1, RFC2, RAD51AP2, ZNF695, CCNA2, RAPGEF5, SAPCD2, HMGA1, HROB, RP11-746P2.6, IPO7, RRP36, ABCF1, ACTG1P21, NUP107, PFN1P2, NOC3L, TRIP13, EIF3B, CDKN3
